GO term: tRNA(Ser) (uridine(44)-2'-O-ribose)-methyltransferase activity
Species: Xenopus laevis
Database: Gene Ontology annotations
Description: Catalysis of the reaction: Catalysis of the reaction: S-adenosyl-L-methionine + uridine44 in tRNASer = 2'-O-methyluridine44 in tRNASer + H+ + S-adenosyl-L-homocysteine.
Identifier: GO:0141101
Synonyms: tRNA(Ser) (uracil(44)-2'-O-)-methyltransferase activity; tRNA(Ser) (uridine(44)-2'-O-)-methyltransferase activity
Parent terms: is a tRNA (uridine) methyltransferase activity
Aspect: molecular function
Evidence codes: IEA electronic annotation

Genes annotated directly (1):
- trmt44.L (tRNA methyltransferase 44 homolog L homeolog): enables, IEA
